hydrolase activity, acting on carbon-nitrogen (but not peptide) bonds
Candida parapsilosis CDC317, Gene Ontology annotations

Catalysis of the hydrolysis of any carbon-nitrogen bond, C-N, with the exception of peptide bonds.

Identifier: GO:0016810
Parent terms: is a hydrolase activity
Child terms with annotated genes: hydrolase activity, acting on carbon-nitrogen (but not peptide) bonds, in linear amides (9); hydrolase activity, acting on carbon-nitrogen (but not peptide) bonds, in cyclic amides (3); hydrolase activity, acting on carbon-nitrogen (but not peptide) bonds, in linear amidines (3); hydrolase activity, acting on carbon-nitrogen (but not peptide) bonds, in cyclic amidines (3); deaminase activity (5)
Aspect: molecular function
Evidence codes: IEA electronic annotation

Genes annotated directly: enables, IEA (4):
CDA2 CPAR2_301460 DAC1 DAL1

Further genes annotated to more specific terms (19):
RIB1, AAH1, CAR1, CPAR2_401690, CPAR2_211870, CPAR2_200900, CPAR2_803900, NIT2, NAG1, CPAR2_404920, CPAR2_406950, HDA1, AFP99, YDC1, URA4, CPAR2_407270, CPAR2_207670, CPAR2_300150, RPD31
